Organism: Homo sapiens
Source: ChEA3 tissue library, upper GI
Content: genes co-expressed with the factor in samples of this tissue

Co-expressed genes (300):
LAMC3, RP3-477M7.5, RPL26P31, RP3-432I18.1, RP11-160H12.3, AP000857.2, OR7E129P, NIFKP1, RP11-7F18.1, RP3-425C14.6, SETP17, C14orf39, MAPK7, RP11-432M8.18, NECAB1, RP11-313M3.1, ALG1L13P, HNRNPCP6, RPS2P1, RPL21P10, KCNS2, RPL7P11, AC027612.6, SNRPD1, OR7E121P,
RPL34, SUMO2, RPL12P38, MCMDC2, DDX18P1, SNX22, RPL30P15, RPL27A, HMGN2, RAB28P5, RPS15A, RP11-331G2.6, RP11-109P14.8, NAP1L1, AB019441.29, HDAC2, CTD-2158P22.1, FOXF1, DEK, H3-3A, DCAF12L2, ZFP2, HNRNPA0, CIRSR, PRICKLE1,
HOXA4, CTD-2514C3.1, HMGB1, RPL7, RP11-844G16.1, PCDHGA5, LMO4, LASP1NB, TMEM192, LITAF, NUDT17, ZRSR2P1, MAD2L1, DDTL, RPLP2, RPL36, TTC32, RPS9, RPL15, LGALS1, NUPR1, RPL22, ZBED3, CCNA1, IL18BP,
RPL41, MOCS1, TMEM176A, RPS20, ANAPC11, HMGB1P5, RPS19, RBMS1, NACA4P, FLRT2, MZT1, RSPH9, HNRNPD, MDFIC, CDH11, IGHVII-44-3, DMAC1, CTD-2510F5.6, COMMD6, LUM, HAPLN1, TEX30, HNRNPA1L2, LRRC75A, RPL18,
MPHOSPH9, NREP, RPL32, SKA3, TYMS, GABRA2, PSIP1, ALKAL1, OR7A17, RP11-722G7.1, CLEC3B, SETD6, HSD17B3, ZNF595, TGIF1, RPL27, HNRNPA1L3, SNRPE, TRMT112, BTF3, RP11-9D8.1, PPIA, RPLP1, ATP6V1C2, LENG9,
IFT74, TCF21, SRSF3, NR2F1, ZNF695, RPL17-C18orf32, HEPH, RPL28, HNRNPA1, RPS27, RPS28, UBA52, RP11-220D10.1, CAMK4, ZIC1, CCN6, MMP23B, SERF2, PARK7, HLA-V, WDR83, SNRPF, RP11-254A17.1, EVL, PCLAF,
ST13P2, SLC6A12, IFT122, JRKL, ATP5MG, RP11-435I10.4, SAMD11, SCNN1D, H2BC16P, COIL, KCNJ6, CYP8B1, MARCKS, MAGOHB, RPS23, RP11-411B10.4, IFFO1, CTD-2651C21.3, ATG12, APOBEC3G, CH17-5A7.1, RP11-366M4.1, CTC-479C5.12, WASF4P, HNRNPH3,
AC098614.2, RP11-436H11.1, EOLA1, EIF3F, AIMP1, GATC, POLD3, SNRPD3, UQCR11, OR7E162P, FRMPD3, CTC-260F20.3, RP1-121G13.3, CHTOP, EFCAB7, NFIB, SUB1, RPL30, RPS10P16, RPL35A, CD300E, SALL1, TDRP, RPS25, CIRBP,
HMGN2P4, BARD1, ENY2, HIRIP3, AS3MT, RBM7, ADAMTS14, AC097523.1, VIM, EDIL3, CHCHD5, MDK, PIMREG, SNRPG, TNFRSF13B, TYRP1, TWIST1, CCNA2, NTM, COL16A1, MED15P9, ZNF804A, SEPTIN7, PRR27, PHKG1,
DACT3, ANKS1B, RPS26, BORCS8, QPRT, CCDC62, OR6C1, POLR2J, KMT2E, FZD1, TMEM98, RPS27A, NDUFC2, SEM1, TRMT112P3, LSM3, HLA-F, UQCR10, RPL31, PDE1A, C22orf15, RPL14, SSPOP, VENTXP4, HHIP,
UQCRQ, NR2F2, SBK1, AC013439.4, MGMT, RAD9A, HMGB1P35, SLC2A7, GCK, HMGN3, GAS2L1P2, RPS16, PRPF18, COXFA4, COL21A1, SEPTIN7P2, RPL23AP65, HYPK, XXBAC-B476C20.10, LA16C-3G11.7, LSM6, STMN1, PRAMEF1, UQCC3, ZNF585B,
AK6, TMEM78, RP11-592N21.1, NPIPA7, RTRAF, RPL7P20, PTCD1, SLC16A14, EMP3, BCAS2, BTF3L4, PIPSL, SH2D6, SHISA3, EPC1, BMP4, RBIS, CCDC74A, MRPL1, NDUFAF4, CSNK2B, ZNF536, P2RY11, RSRC2, CABP7

Transcription factor: HOXA3 (homeobox A3)
